GO term: establishment of protein localization to membrane
Species: Macaca mulatta
Database: Gene Ontology annotations
Description: The directed movement of a protein to a specific location in a membrane.
Identifier: GO:0090150
Synonyms: establishment of protein localisation in membrane; establishment of protein localization in membrane
Parent terms: is a establishment of protein localization; is a localization within membrane
Child terms with annotated genes: protein targeting to membrane (65); protein import into peroxisome membrane (5); protein insertion into membrane (50); establishment of protein localization to plasma membrane (38); establishment of protein localization to endoplasmic reticulum membrane (3); neurotransmitter receptor transport to plasma membrane (13); extraction of mislocalized protein from membrane (2); establishment of protein localization to postsynaptic membrane (12)
Aspect: biological process
Evidence codes: IEA electronic annotation

Genes annotated directly: involved in, IEA (8):
- RAB10 (RAB10, member RAS oncogene family)
- RAB11B (RAB11B, member RAS oncogene family)
- NPC1 (NPC intracellular cholesterol transporter 1)
- BRAF (B-Raf proto-oncogene, serine/threonine kinase)
- GET1 (guided entry of tail-anchored proteins factor 1)
- SYNE3 (spectrin repeat containing nuclear envelope family member 3)
- RAB11A (RAB11A, member RAS oncogene family)
- FRMPD1 (FERM and PDZ domain containing 1)

Further genes annotated to more specific terms (152):
MICALL1, COX18, SRP54, ZDHHC6, NACAD, MYO1C, SRPRA, RABGGTB, SACM1L, VPS37B, H9H5Q1, SNAP23, TRAM2, GORASP1, UBL4A, TRAM1L1, RAB7A, ZDHHC14, SEC61G, LOC717595, SPTBN1, ARFRP1, ANKRD13C, ATP13A1, RAB8A,
RTP2, ZDHHC24, HSPA5, RAB3GAP1, EMC6, VAMP5, RTP3, SAMM50, PEX3, TMCO1, EMC7, CCDC47, SRP72, ZDHHC20, TRAM1, ZDHHC3, ZDHHC15, GET4, PEX5, SRP68, AQP11, MMGT1, MTCH1, MAIP1, ZDHHC2,
RAB3IP, PHAF1, ZDHHC19, RILPL1, GOLPH3, LOC695887, MTCH2, SEC61A1, MOAP1, GRIP1, VPS37C, GOLGA7B, GRIN3B, CHML, ZDHHC7, RAB11FIP3, BCS1L, NSF, NECTIN3, GOLGA4, NCLN, STX3, EMC1, TMEM147, GORASP2,
ZDHHC12, TMEM126A, TOMM70, NACA, PEX16, MAN2B1, ZDHHC9, PEX26, A0A5F8A0I8, VPS35, A0A1D5QGH4, EMC3, ZDHHC1, MTX2, SORL1, GGA2, NCF1, VPS37D, EMC4, CHMP4B, SRP19, EMC10, SEC63, SRP14, ZDHHC22,
BAG6, SEC62, EMC8, SEC61B, EXOC4, ZDHHC21, WNK1, EMC9, ZDHHC18, PREPL, RAB27A, MTX3, RAB34, EMC2, SNAP47, RAB3GAP2, GGA3, RTP4, ZDHHC23, SGTB, RILPL2, LRRC7, VPS37A, CHM, SYS1,
GGA1, RAB26, MAL, GRIP2, ATP6AP1, YIF1B, RAB31, OXA1L, OPTN, ZDHHC4, LOC714226, GET3, VAMP7, RTP1, RAB8B, NSG1, WDR83OS, GOLPH3L, SSR3, CAMLG, ANK3, ATAD1, BLZF1, RTP5, SGTA,
GOLGA7, SRP9
